# transcription coactivator activity

Organism: Gallus gallus
Source: Gene Ontology annotations
Aspect: molecular function
Evidence codes: IBA biological aspect of ancestor; IDA direct assay; IEA electronic annotation; ISS sequence or structural similarity

A transcription coregulator activity that activates or increases the transcription of specific gene sets via binding to a DNA-binding transcription factor at a specific genomic locus, either on its own or as part of a complex. Coactivators often act by altering chromatin structure and modifications. For example, one class of transcription coactivators modifies chromatin structure through covalent modification of histones. A second class remodels the conformation of chromatin in an ATP-dependent fashion. A third class modulates interactions of DNA-bound DNA-binding transcription factors with other transcription coregulators. A fourth class of coactivator activity is the bridging of a DNA-binding transcription factor to the general (basal) transcription machinery. The Mediator complex, which bridges sequence-specific DNA binding transcription factors and RNA polymerase, is also a transcription coactivator.

Genes annotated directly (7):
- CITED4 (Cbp/p300 interacting transactivator with Glu/Asp rich carboxy-terminal domain 4): enables, IDA PMID:11581164; IBA; IEA
- WWOX (WW domain containing oxidoreductase): contributes to, IEA
- HYAL2 (hyaluronidase 2): contributes to, IEA
- MED1 (mediator complex subunit 1): enables, ISS; IEA
- ARGLU1 (arginine and glutamate rich 1): enables, ISS; IEA
- HIPK2 (homeodomain interacting protein kinase 2): contributes to, IBA; IEA
- MYSM1 (Myb like, SWIRM and MPN domains 1): enables, IBA; IEA; ISS

Genes annotated directly: enables, IBA; IEA (30):
CTBP2, CTNNB1, DCAF6, JUP, LOC107054982, MED12, MED16, MED27, MKL1, MKL2, MTA1, MYOCD, NCOA7, NRIP1, POU2AF1, PPARGC1B, SERTAD2, SMARCB1, SS18, SUPT3H, SUPT7L, TADA1, TADA3, TAF5L, TAF9,
TRIM24, TRIP4, WWTR1, YAP1, ZMIZ1

Genes annotated directly: enables, IEA (90):
- A0A8V0X885
- A0A8V0XAB0
- A0A8V0Z084
- A0A8V1A2C3
- AATF (apoptosis antagonizing transcription factor)
- ACTN2 (actinin alpha 2)
- ANKRD1 (ankyrin repeat domain 1)
- ARID1A (AT-rich interaction domain 1A)
- ATN1 (atrophin 1)
- BCL9 (BCL9 transcription coactivator)
- BCL9L (BCL9 like)
- BRCA1 (BRCA1 DNA repair associated)
- BRD7 (bromodomain containing 7)
- BRD8 (bromodomain containing 8)
- BUD31 (BUD31 homolog)
- CBFB (core-binding factor beta subunit)
- CCAR1 (cell division cycle and apoptosis regulator 1)
- CEBPZ (CCAAT/enhancer binding protein zeta)
- CENPJ (centromere protein J)
- CITED2 (Cbp/p300 interacting transactivator with Glu/Asp rich carboxy-terminal domain 2)
- CNOT9 (CCR4-NOT transcription complex subunit 9)
- DDX17 (DEAD-box helicase 17)
- FAM129B (family with sequence similarity 129 member B)
- GMNC (geminin coiled-coil domain containing)
- HMGB2 (high mobility group box 2)
- ING4 (inhibitor of growth family member 4)
- IRF4 (interferon regulatory factor 4)
- JADE1 (jade family PHD finger 1)
- KAT2A (lysine acetyltransferase 2A)
- KAT2B (lysine acetyltransferase 2B)
- KAT6A (lysine acetyltransferase 6A)
- KAT6B (lysine acetyltransferase 6B)
- KDM1A (lysine demethylase 1A)
- KDM4C (lysine demethylase 4C)
- KDM5A (lysine (K)-specific demethylase 5A)
- KMT2E (lysine methyltransferase 2E)
- LOC107051449 (beta-arrestin-1)
- MED13L (mediator complex subunit 13L)
- MED14 (mediator complex subunit 14)
- MED4 (mediator complex subunit 4)
- MID2 (midline 2)
- MMS19 (MMS19 homolog, cytosolic iron-sulfur assembly component)
- NCOA1 (nuclear receptor coactivator 1)
- NCOA4 (nuclear receptor coactivator 4)
- NOTCH1 (notch 1)
- NOTCH2 (notch 2)
- NPAT (nuclear protein, coactivator of histone transcription)
- NUCKS1 (nuclear casein kinase and cyclin dependent kinase substrate 1)
- NUP98 (nucleoporin 98)
- PARK7 (Parkinsonism associated deglycase)
- PBXIP1 (PBX homeobox interacting protein 1)
- PHF2 (PHD finger protein 2)
- PKN3 (protein kinase N3)
- PPARGC1A (PPARG coactivator 1 alpha)
- PRKCB (protein kinase C beta)
- PSMC3IP (PSMC3 interacting protein)
- PUS1 (pseudouridylate synthase 1)
- RBM14 (RNA binding motif protein 14)
- RERE (arginine-glutamic acid dipeptide repeats)
- RNF20 (ring finger protein 20)
- RWDD1 (RWD domain containing 1)
- SIRT1 (sirtuin 1)
- SLC30A9 (solute carrier family 30 member 9)
- SMARCA2 (SWI/SNF related, matrix associated, actin dependent regulator of chromatin, subfamily a, member 2)
- SMARCA4 (SWI/SNF related, matrix associated, actin dependent regulator of chromatin, subfamily a, member 4)
- SNW1 (SNW domain containing 1)
- THRAP3 (thyroid hormone receptor associated protein 3)
- TLE3 (transducin like enhancer of split 3)
- TMEM173 (transmembrane protein 173)
- TMF1 (TATA element modulatory factor 1)
- TOX2 (TOX high mobility group box family member 2)
- TOX3 (TOX high mobility group box family member 3)
- TP53BP1 (tumor protein p53 binding protein 1)
- TRIM14 (tripartite motif containing 14)
- TRIM25 (tripartite motif containing 25)
- TRIM32 (tripartite motif containing 32)
- TRIM37 (tripartite motif containing 37)
- TRIM8 (tripartite motif containing 8)
- UBE3A (ubiquitin protein ligase E3A)
- USP16 (ubiquitin specific peptidase 16)
- USP22 (ubiquitin specific peptidase 22)
- VGLL2 (vestigial like family member 2)
- WDR77 (WD repeat domain 77)
- WWC1 (WW and C2 domain containing 1)
- XPC (XPC complex subunit, DNA damage recognition and repair factor)
- YAF2 (YY1 associated factor 2)
- ZBED1 (zinc finger BED-type containing 1)
- ZFPM2 (zinc finger protein, FOG family member 2)
- ZIC3 (Zic family member 3)
- ZXDC (ZXD family zinc finger C)

Genes annotated directly: enables, IEA; IBA (17):
CREBBP, ENY2, EP300, LOC107055444, MAML1, MAML2, MAML3, MYCBP, NCOA2, NCOA3, NCOA6, SFR1, SRA1, SUB1, TADA2A, WBP2, WBP2NL

Genes annotated directly: enables, IBA (27):
CTBP1 MED20 PPRC1 TP53INP1 MED12L MTA3 CCDC124 HCFC2 TADA2B LPIN1 LOC423499 LPIN2 JMY TP53INP2 RRP1B BCL10 PYGO1 KMT2C MTA2 TCF20 DYRK1A SS18L1 PYGO2 SSBP3 SSBP2
KMT2D LIMO1

Genes annotated directly: enables, IEA; ISS (5):
ACTN4, ARID5B, MED17, MED24, TDRD3

Genes annotated directly: enables, ISS (4):
SETD3, RBPMS2, ARL2BP, PSIP1

Identifier: GO:0003713
Synonyms: transcription co-activator activity
Parent terms: is a transcription coregulator activity
